Organism: Homo sapiens
Source: ChEA3, ENCODE ChIP-seq library
Content: genes bound by the factor in one ENCODE ChIP-seq experiment

Putative targets (1862):
AAMP, AARSD1, AATF, ABCB7, ABCC10, ABCD1, ABCD4, ABHD1, ABHD17A, ABLIM3, ABRAXAS1, ABRAXAS2, ACAP1, ACAT1, ACBD3, ACER3, ACO2, ACOT9, ACP1, ACTA2, ACTR5, ACTR6, ADAM22, ADD2, ADHFE1,
ADRB2, AFTPH, AGAP2-AS1, AGGF1, AGPS, AGTRAP, AK9, AKIP1, AKR1A1, ALCAM, ALDH18A1, ALDH1B1, ALDOA, ALG13, ALG8, ALG9, ALYREF, AMDHD2, AMIGO1, AMN1, ANAPC1, ANAPC16, ANGEL1, ANK3, ANKIB1,
ANKRA2, ANKRD11, ANKRD13C, ANKRD20A11P, ANKRD36B, ANTKMT, AP1B1, AP1M1, AP2A1, AP2S1, AP4M1, AP5Z1, APC, APOBEC3F, APOBEC3G, APOL1, APOL6, APP, ARAP1, AREG, ARFIP2, ARFRP1, ARIH2, ARL1, ARL13B,
ARL2, ARL2-SNX15, ARL6, ARL8A, ARL8B, ARPC5, ARRB2, ARSA, ASAP1, ASF1A, ASNS, ASPH, ASPSCR1, ASTE1, ATAD3B, ATF7, ATG10, ATG14, ATG16L1, ATG16L2, ATG7, ATN1, ATOX1, ATP1A1, ATP2B4,
ATP5F1C, ATP5MC3, ATP5MF, ATP5MF-PTCD1, ATP6V1H, ATPAF1, ATPAF2, ATR, ATRN, ATXN7L3B, AUH, AXIN1, AZIN2, B3GAT3, BABAM1, BBIP1, BBS1, BBS2, BBS4, BBS7, BBS9, BCAR3, BCAT2, BCKDHA, BCKDK,
BCL2L11, BCL2L13, BCO2, BCOR, BCS1L, BDP1, BEND3, BET1, BIN3, BIRC3, BIRC5, BLOC1S1, BLOC1S5, BLOC1S5-TXNDC5, BLTP3A, BNIP3, BOLA3-DT, BOP1, BORCS5, BORCS8, BORCS8-MEF2B, BPGM, BPNT2, BRAT1, BRCA2,
BRD9, BTF3, BUB1B, C1D, C2CD4A, CAB39L, CALCOCO2, CALCRL, CALHM2, CALR3, CAP1, CAPN10, CAPNS1, CASP7, CASP8, CATSPERD, CBL, CBLN2, CBR1, CBR4, CBX1, CCAR2, CCBE1, CCDC117, CCDC124,
CCDC134, CCDC34, CCDC43, CCDC66, CCDC71, CCDC82, CCDC85C, CCDC88A, CCDC9, CCDC93, CCDC97, CCNYL1, CCP110, CCT6B, CCZ1B, CD274, CD320, CD38, CD46, CD6, CDADC1, CDC23, CDC26, CDC42EP2, CDC5L,
CDH24, CDK10, CDK7, CDK9, CDKAL1, CDKN1C, CDKN2B, CEACAM1, CENPC, CENPM, CENPW, CEP55, CEP57L1, CEP78, CEP95, CERK, CES2, CES3, CFAP263, CFAP44, CFAP52, CFAP70, CFL1, CHAC2, CHCHD1,
CHCHD2, CHCHD5, CHD1L, CHEK2, CHMP2B, CHMP5, CHTF18, CHTF8, CIAO2B, CIDEB, CISD1, CISD2, CITED2, CITED4, CKB, CKLF, CKLF-CMTM1, CLASRP, CLDN1, CLDND1, CLEC16A, CLK1, CLPP, CLU, CLYBL,
CMAS, CMPK2, CNOT7, CNPY2, COA5, COA8, COG7, COMMD1, COMMD6, COMMD9, COPG1, COPG2, COPS9, COQ10B, COQ9, COTL1, COX11, COX16, COX17, COXFA4L2, CPEB4, CPQ, CPSF6, CRACR2A, CRCP,
CREB1, CREB3L4, CREBBP, CREBZF, CRISPLD2, CRLF3, CSE1L, CSNK1G2, CSTF2, CSTF3, CTBP1, CTH, CTNNBIP1, CTPS1, CTR9, CTSD, CTSO, CTU2, CWC15, CWC25, CWF19L2, CYB5R5, CYCS, CYRIB, DACT3,
DBF4B, DBNL, DBR1, DBT, DCAF12, DCAF5, DCAF6, DCAF7, DCDC1, DCTN3, DCTN4, DCTN6, DCUN1D5, DDOST, DDX17, DDX23, DDX27, DDX52, DDX6, DECR1, DEF8, DELE1, DENND1A, DENND2C, DENND3,
DENND6A, DENND6B, DESI1, DFFA, DGAT1, DGCR2, DGKE, DGUOK, DHCR7, DHRS4L2, DHRS7, DHX33, DHX36, DHX9, DIP2A, DISP1, DKC1, DLD, DLST, DNAAF1, DNAH10, DNAJB11, DNAJB2, DNAJB5, DNAJC11,
DNAJC14, DNAJC19, DNAJC2, DNAJC21, DNAJC8, DNAL4, DNASE2, DNM1L, DNM2, DNMT3A, DNPEP, DNTTIP1, DNTTIP2, DOHH, DPH1, DPP7, DPYSL3, DRC4, DRG1, DUS3L, DUSP11, DVL2, DYNC2LI1, DYNLRB2, DYNLT2B,
DYNLT3, EAF1, EBPL, ECHS1, EDC3, EEF1A2, EEF1AKMT2, EEIG2, EFCAB14, EFCAB6, EFHC1, EFL1, EHD1, EID1, EID3, EIF2AK1, EIF2AK2, EIF2B1, EIF2B2, EIF2D, EIF3B, EIF3D, EIF3I, EIF3L, EIF4A1,
EIF4EBP3, ELK1, ELL, ELMO1, ELP2, EMC1, EMC3, EMC4, EMC9, EME1, EMG1, EMP2, ENDOV, ENTPD3-AS1, ENTPD6, ENTR1, EPB41, ERAL1, ERCC3, ERCC5, ERCC8, ERGIC1, ERGIC3, ERH, ERI1,
ERICH1, ERICH6, ERN1, ERO1B, ESPL1, ESRP2, ESYT1, ETNK1, ETV3, ETV5, ETV7, EXOC6B, EXOSC1, EXOSC5, EXOSC9, F11R, F2R, FADS1, FAHD1, FAHD2A, FAHD2B, FAM124A, FAM13B, FAM161B, FAM204A,
FAM24B, FAM27C, FAM43A, FAM86EP, FAM86FP, FANCL, FARSA, FASN, FASTK, FASTKD1, FBL, FBXL12, FBXL17, FBXL5, FBXO21, FBXO38, FBXO4, FBXW2, FCF1, FCHO2, FCHSD1, FDX2, FGGY, FHIP2A, FIBP,
FKBP2, FLOT2, FLYWCH2, FNIP1, FNIP2, FRMD8, FRS2, FSCN1, FTSJ3, FUT4, FUZ, FYN, FZD3, FZD4, G2E3, GAB1, GABPA, GAK, GALNT12, GANAB, GAPVD1, GCAT, GCC1, GCLC, GCN1,
GDAP1, GDPD1, GEMIN2, GEMIN5, GEMIN6, GET1, GFOD2, GINS1, GINS3, GJA3, GJC3, GLB1, GLE1, GLG1, GLI4, GLMN, GLOD4, GLRX3, GLRX5, GLTP, GMFG, GMPPA, GNAI2, GNAL, GNAS-AS1,
GNB1L, GNB2, GNG10, GNPDA1, GNPDA2, GNPTG, GOLGA1, GOLGA4, GORASP1, GPAM, GPATCH2, GPATCH3, GPATCH4, GPBP1, GPBP1L1, GPC1, GPCPD1, GPD1L, GPHRA, GPHRB, GPR108, GPRC5B, GPS1, GPSM1, GPX1,
GRPEL2, GSTCD, GSTT1, GTF2A2, GTF2B, GTF2E1, GTF2E2, GTF2H5, GTPBP3, GTSE1, GUCY1B1, GUF1, GUK1, GYS1, H1-0, H1-10, H3C1, H4C12, H4C4, HAAO, HACD3, HACD4, HACE1, HACL2, HAGH,
HARBI1, HASPIN, HAT1, HAUS4, HAUS5, HBEGF, HBS1L, HCCS, HCFC2, HDAC3, HDLBP, HEATR1, HERC2P2, HERPUD2, HES4, HES6, HEXA, HEY2, HGH1, HHEX, HILPDA, HINFP, HINT2, HMGCL, HMGN3,
HNRNPA0, HNRNPA1L2, HNRNPA2B1, HNRNPAB, HNRNPH1, HPD, HPS1, HSBP1, HSBP1L1, HSD17B4, HSF2BP, HSP90AA1, HSPA14, HSPA2, HSPE1, HSPE1-MOB4, HSPH1, HYAL3, HYCC2, ICMT, IDE, IDH3B, IDH3G, IER3IP1, IER5L,
IFFO1, IFI27L1, IFI27L2, IFI35, IFIT1, IFITM2, IFRD2, IFT122, IFT20, IFT43, IFT57, IGSF9B, IK, IKZF5, IL10RA, IL4I1, IL6R, IMPA1, IMPDH2, INKA1, INO80B, INO80B-WBP1, INO80D, INPP5B, INPP5K,
INTS10, IPO4, IPO7, IPPK, IQCB1, IQCC, IQCE, IQGAP3, IRAG1-AS1, IRF1, IRGQ, ISG15, ITCH, ITPKA, JADE3, JAK2, JKAMP, JMJD7, JMJD7-PLA2G4B, KANSL3, KAT2B, KATNA1, KBTBD4, KBTBD7, KCNA3,
KCNJ11, KCTD12, KCTD13, KCTD17, KDELR2, KDM1B, KHNYN, KIAA0232, KIAA0825, KIAA1143, KIAA1191, KIF14, KIF15, KIF3B, KIFAP3, KITLG, KLHDC2, KLHDC3, KLHDC4, KLHL17, KLHL20, KLHL24, KLHL27, KLHL7, KMT5C,
KNL1, KNTC1, KRABD4, KRT10-AS1, KRT6B, KYAT1, LANCL1, LARP7, LDAF1, LDHA, LEKR1, LGALS9, LGALS9C, LGR4, LIG1, LIG3, LIMA1, LIN37, LIN52, LIN7C, LINC00240, LIPT1, LNPK, LNX2, LOH12CR2,
LONP1, LPAR2, LPCAT3, LRATD2, LRCH4, LRGUK, LRIF1, LRPPRC, LRRC27, LRRC46, LRRC57, LRRK2, LRRTM3, LRWD1, LSM14A, LSM6, LSM7, LTC4S, LTO1, LUC7L, LUC7L3, LUZP1, LUZP6, LXN, LYAR,
LYPLAL1, LYRM7, LYSMD3, LYSMD4, MACROD1, MAD1L1, MAD2L1, MAGEH1, MAGOHB, MALL, MANBAL, MAP2K3, MAP2K6, MAP3K20, MAP4, MAP7, MAPK8IP1, MAPK9, MARCHF3, MARF1, MARK3, MARS2, MAST4, MAU2, MAVS,
MBD2, MBP, MCAT, MCEE, MCM3AP-AS1, MCM4, MDGA1, MEAF6, MED1, MED16, MED18, MED31, MED6, MED7, MED9, MELTF-AS1, MEST, METAP1D, METTL1, METTL16, METTL22, METTL2A, METTL6, MFGE8, MFN1,
MFN2, MGAT4B, MGST3, MICAL1, MICOS10, MICU2, MIEF1, MIEF2, MIGA1, MINDY3, MIR1181, MIR1247, MIR1539, MIR22, MIR3178, MIR3180-1, MIR3180-2, MIR3655, MIR3928, MIR3939, MIR4707, MIR564, MIR632, MIR658, MIR718,
MIS18BP1, MKNK1, MLF1, MLX, MMP17, MNAT1, MNMIP1, MNS1, MOB3B, MOK, MORC2-AS1, MOSPD1, MPHOSPH6, MPND, MREG, MRM1, MRM2, MROH1, MRPL12, MRPL14, MRPL15, MRPL19, MRPL27, MRPL32, MRPL41,
MRPL48, MRPS10, MRPS18A, MRPS21, MRPS31, MRPS5, MRPS7, MRPS9, MRS2, MSH3, MSH6, MSL3B, MSTO1, MSTO2P, MT2A, MTERF4, MTFR1L, MTHFD1L, MTHFR, MTMR3, MTMR6, MTMR9, MTPN, MTRR, MUS81,
MVB12B, MVP, MX2, MXD1, MYCL, MYL6, MYO1D, NAA16, NAA38, NAA50, NAE1, NAF1, NAGPA, NAMPT, NANP, NAP1L4, NAPG, NARS2, NASP, NBAS, NBEA, NBPF1, NBPF3, NBR2, NCAPH,
NCAPH2, NCEH1, NCKIPSD, NCLN, NCOA4, NCOA5, NDC1, NDOR1, NDRG3, NDUFA10, NDUFA12, NDUFA7, NDUFB2, NDUFB6, NDUFB7, NDUFB9, NDUFS1, NDUFS3, NDUFS4, NDUFS6, NDUFS8, NDUFV2, NECAP1, NEDD4, NEK4,
NENF, NETO2, NF2, NFATC2IP, NFKBIA, NFKBID, NFS1, NFXL1, NFYA, NGLY1, NHLRC4, NIF3L1, NIFK, NIPA2, NKIRAS1, NLRX1, NME9, NOAZFP, NOCT, NPDC1, NPM3, NPPC, NR1H2, NR4A3, NRBF2,
NRF1, NSDHL, NSMAF, NSMCE1, NSMCE2, NSUN6, NT5DC3, NTHL1, NTMT1, NUB1, NUBPL, NUDC, NUDCD2, NUDT1, NUDT13, NUDT14, NUDT6, NUF2, NUFIP1, NUMB, NUP205, NUP35, NUP43, NUP54, OAF,
OAS2, ODAD3, ODF2L, OFD1, OGA, OIP5, OLA1, OPA1, OR2L13, ORAI3, ORC3, ORC5, OSBP, OSBPL1A, OSBPL8, OSGEPL1, OSTC, OXSM, P4HTM, PACC1, PACRGL, PACS1, PACSIN2, PAFAH1B2, PAG1,
PAIP2B, PAM16, PAPOLG, PAQR3, PAQR8, PARD6B, PARG, PARP11, PARP14, PCCB, PCDH15, PCDHGA11, PCGF3, PCGF6, PCMTD2, PCSK5, PCYOX1L, PDCD6IP, PDE8A, PDIA3, PDIA4, PDIA5, PDLIM1, PDLIM5, PDP2,
PDSS2, PDZD11, PDZD7, PDZD8, PEBP1, PEDS1, PEDS1-UBE2V1, PEMT, PET117, PEX11G, PEX12, PEX14, PEX26, PFDN5, PFKFB2, PGD, PGGHG, PGK1, PGS1, PHB2, PHC3, PHKA1, PHRF1, PHYH, PIGF,
PIGG, PIGW, PIGY, PIH1D1, PIK3IP1, PIK3R4, PIM2, PIN1, PIP4K2C, PITPNB, PJA1, PKD1, PKD2L2, PKIB, PKN2, PLAC8, PLAG1, PLBD2, PLCG2, PLCXD2, PLD2, PLEKHA3, PLEKHA8, PLEKHG3, PLEKHM3,
PLK4, PLOD1, PLPBP, PLPP6, PLRG1, PLVAP, PLXNC1, PMEL, PML, PMPCB, PMS1, PNMA8B, PNPLA4, PNPT1, PNRC1, POFUT1, POLDIP2, POLE3, POLG, POLH, POLK, POLL, POLQ, POLR1H, POLR2F,
POLR2G, POLR2I, POLR2K, POLR3F, POLR3K, POLRMT, POMT1, POMZP3, POP4, POT1, POU2F2, PPCDC, PPDPF, PPFIBP1, PPIG, PPIL2, PPM1G, PPP1R13L, PPP1R15A, PPP1R16B, PPP1R37, PPP1R3E, PPP2CA, PPP2R5B, PPP2R5D,
PPP4R3B, PPP6R2, PRAME, PRCC, PRCP, PRDX2, PRDX4, PREB, PRIM2, PRKDC, PRKN, PRMT7, PRPF4, PRPF40B, PRRC1, PRXL2B, PSAP, PSCA, PSD3, PSEN1, PSENEN, PSMA7, PSMB1, PSMC1, PSMC3IP,
PSMD12, PSMD2, PSMD4, PSME3, PSMG1, PSMG3, PTCD3, PTGER1, PTP4A2, PTPDC1, PTPN1, PTPN4, PTPRK, PTS, PUDP, PUF60, PUS3, QDPR, QKI, QSOX2, QTRT1, R3HDM4, RAB14, RAB1A, RAB1B,
RAB24, RAB27A, RAB28, RAB35, RAB3A, RAB40C, RAB4B, RAB4B-EGLN2, RABGGTA, RABGGTB, RABL2B, RAC2, RACGAP1, RAD21, RAD51AP1, RAD51C, RAD52, RAD54B, RAF1, RALA, RANBP10, RANBP2, RANBP3, RANBP9, RANGRF,
RAP1A, RASAL3, RASSF2, RAVER1, RB1, RBAK, RBBP4, RBL2, RBM18, RBM28, RBM39, RBM47, RBM5, RBMX2, RBSN, RCBTB1, RCCD1, RCE1, RCHY1, RCOR1, RDM1, RDX, REEP4, RERG, REXO2,
REXO4, RFC1, RFC3, RFC5, RFT1, RFXAP, RGPD8, RGS2, RGS9BP, RHOT1, RIDA, RIMKLA, RIPK2, RMND1, RNASEH1, RNASEH1-DT, RNASET2, RNF103, RNF111, RNF126, RNF144B, RNF146, RNF185, RNF20, RNF216,
RNF26, RNF34, RNF6, RNF8, RNLS, RNU6ATAC, RORA, RPF1, RPL28, RPL3, RPL30, RPL35, RPL35A, RPL36A, RPL36A-HNRNPH2, RPL36AL, RPL5, RPL7A, RPN1, RPN2, RPP30, RPS12, RPS16, RPS21, RPS24,
RPS5, RPS6, RPS6KB2, RPS6KC1, RPTOR, RPUSD4, RRAS, RRBP1, RRN3, RRP15, RRP7BP, RRP8, RSAD1, RSPH1, RSPH10B, RSPH10B2, RSRC1, RSU1, RTF1, RTN3, RTP4, RTTN, RUSC1, RUVBL2, RWDD2A,
RWDD3, RXYLT1, S100PBP, S1PR4, SAC3D1, SAE1, SAFB2, SAMD4B, SAMD9, SAMM50, SAMSN1, SAP18, SARAF, SART1, SAT2, SBF2, SBNO2, SC5D, SCAP, SCARB2, SCNM1, SCRN2, SDC1, SDCBP, SDF2L1,
SEC11C, SEC16A, SEC24D, SEC61A1, SECISBP2, SELENOI, SELENOS, SEM1, SEPTIN2, SEPTIN7P2, SERPINI1, SERTAD1, SESN2, SETBP1, SETD6, SETMAR, SETX, SF3A1, SF3B5, SFMBT1, SFXN4, SFXN5, SGCE, SGSM1, SH3RF1,
SHCBP1, SHPK, SIN3A, SIN3B, SIRAL1, SIRT6, SIVA1, SLAIN1, SLC12A2, SLC12A4, SLC12A6, SLC15A4, SLC16A1, SLC16A9, SLC17A9, SLC19A1, SLC19A2, SLC25A1, SLC25A16, SLC25A25, SLC25A27, SLC25A36, SLC25A37, SLC25A38, SLC25A4,
SLC25A45, SLC27A2, SLC35A4, SLC35B3, SLC35B4, SLC35D4, SLC35F5, SLC35G1, SLC35H1, SLC37A2, SLC38A12, SLC38A7, SLC3A2, SLC44A1, SLC4A8, SLC50A1, SLC52A2, SLC66A1, SLC67A2, SLC75A1, SLC7A6OS, SLC9A5, SLFN11, SLIRP, SLTM,
SMG8, SMG9, SMIM26, SMOX, SMPD2, SMU1, SMYD4, SMYD5, SNAPC2, SNAPC3, SNCB, SND1, SNHG9, SNIP1, SNORA17A, SNORD32A, SNRNP200, SNRNP27, SNRNP40, SNRPA1, SNRPB, SNU13, SNURF, SNX15, SNX20,
SNX32, SOAT1, SOCS4, SOD1, SORBS1, SORD, SOS1, SP140L, SPAG7, SPDYA, SPECC1, SPHK2, SPICE1, SPIDR, SPPL2B, SPPL3, SPR, SPRY4, SPTLC1, SPTY2D1, SRP68, SRP72, SRR, SRRD, SSR1,
ST13, ST20, STAT6, STEAP1, STEAP1B, STIMATE, STIMATE-MUSTN1, STK17B, STK26, STK39, STMN1, STRAP, STX11, STX2, SULF2, SUMF1, SUMF2, SUMO1, SUN1, SUPT20H, SUPT5H, SUPT6H, SURF1, SURF2, SURF4,
SURF6, SYCE3, SYF2, SYK, SYMPK, SYN3, SYNJ1, TAB1, TAB3, TACO1, TAF10, TAF5, TAF9B, TAFA2, TALDO1, TATDN1, TATDN3, TAX1BP3, TBC1D10C, TBC1D13, TBC1D15, TBC1D2, TBC1D7, TBCA, TBCCD1,
TBCEL, TBX1, TCF12, TCIRG1, TCTN3, TDP1, TDP2, TECPR2, TECR, TEFM, TEN1, TEN1-CDK3, TERF2, TERF2IP, TFIP11, TGDS, THADA, THAP3, THRAP3, THSD1P1, TIMM21, TIMM22, TIPRL, TJAP1, TLL2,
TLN1, TLR2, TM9SF1, TMBIM1, TMED1, TMED2, TMED3, TMEM106C, TMEM107, TMEM141, TMEM14A, TMEM14B, TMEM150A, TMEM177, TMEM184A, TMEM184B, TMEM198, TMEM205, TMEM214, TMEM222, TMEM232, TMEM255B, TMEM42, TMEM43, TMEM50A,
TMEM52, TMEM59, TMEM62, TMEM67, TMOD3, TMTC3, TMX3, TMX4, TNFRSF10B, TNFRSF12A, TNPO1, TOMM20L, TOMM40L, TOMM5, TOMM6, TOP2A, TOR1AIP2, TOR2A, TP53, TPCN1, TPD52L1, TPD52L2, TPI1P2, TPP1, TPP2,
TPPP3, TPRKB, TPRN, TPST1, TRA2A, TRAF4, TRAFD1, TRANK1, TRAP1, TRIAP1, TRIM24, TRIM4, TRIM44, TRIT1, TRMT10A, TRMT10C, TRMT6, TRMT61B, TRPM7, TRPS1, TRPV2, TRUB1, TSEN15, TSFM, TSLIG3B,
TSN, TSNAX, TSNAX-DISC1, TSPAN15, TSPYL2, TSPYL4, TSR2, TSSK3, TST, TSTD1, TSTD2, TTC1, TTC14, TTC17, TTC21A, TTC27, TTC31, TTC5, TTF1, TTLL5, TUBG2, TUBGCP4, TUBGCP5, TUBGCP6, TUT7,
TXNRD1, TYK2, U2SURP, UACA, UAP1L1, UBA2, UBA3, UBA6, UBALD1, UBAP2, UBASH3B, UBE2D1, UBE2D2, UBE2F, UBE2F-SCLY, UBE2G2, UBE2K, UBE2T, UBE3B, UBL5, UBL7, UBOX5, UBXN7, UGDH, UGGT1,
UHRF2, ULK2, UMPS, UNC79, UNC93B1, UPRT, UQCR10, UQCRB, UQCRFS1, UQCRH, URM1, UROD, USE1, USP20, USP22, USP33, USP48, UTP14A, UTP4, VAMP2, VASP, VAT1, VCF1, VCP, VDAC3,
VEGFA, VMA12, VPS13A, VPS16, VPS29, VPS33A, VPS33B, VPS37A, VPS37C, VPS39, VPS41, VRK1, VWA3B, WARS2, WASH7P, WASHC2C, WASHC4, WASHC5, WBP2, WBP2NL, WDFY1, WDFY2, WDR17, WDR25, WDR27,
WDR55, WDR5B, WDR73, WDR76, WDR93, WFDC3, WHAMMP3, WIF1, WIPI2, WNT9B, WRAP73, WRNIP1, XPO4, XRN2, XYLB, YBEY, YBX3, YIPF2, YIPF4, YKT6, YPEL5, YTHDF3, ZBED11, ZBTB17, ZBTB24,
ZBTB33, ZBTB43, ZBTB48, ZBTB49, ZBTB7A, ZBTB8B, ZC3H13, ZC3H15, ZC3H7B, ZC3HC1, ZCCHC17, ZCCHC8, ZCCHC9, ZDHHC13, ZDHHC4, ZDHHC6, ZDHHC7, ZDHHC9, ZFAND1, ZFP14, ZFYVE1, ZFYVE19, ZFYVE27, ZFYVE9, ZKSCAN1,
ZKSCAN4, ZKSCAN5, ZMAT3, ZMAT5, ZMYM1, ZMYM2, ZMYM5, ZMYND10, ZNF10, ZNF121, ZNF135, ZNF14, ZNF160, ZNF17, ZNF197, ZNF202, ZNF207, ZNF223, ZNF227, ZNF234, ZNF25, ZNF251, ZNF252P, ZNF26, ZNF263,
ZNF266, ZNF268, ZNF271P, ZNF273, ZNF28, ZNF282, ZNF284, ZNF285, ZNF30, ZNF302, ZNF32, ZNF321P, ZNF326, ZNF333, ZNF337, ZNF343, ZNF347, ZNF417, ZNF428, ZNF431, ZNF433, ZNF44, ZNF441, ZNF442, ZNF445,
ZNF449, ZNF461, ZNF486, ZNF490, ZNF517, ZNF518B, ZNF519, ZNF542P, ZNF543, ZNF549, ZNF566, ZNF572, ZNF574, ZNF589, ZNF613, ZNF615, ZNF616, ZNF619, ZNF624, ZNF646, ZNF665, ZNF670, ZNF670-ZNF695, ZNF674, ZNF677,
ZNF691, ZNF700, ZNF74, ZNF746, ZNF764, ZNF77, ZNF770, ZNF775, ZNF776, ZNF778, ZNF780A, ZNF780B, ZNF781, ZNF79, ZNF800, ZNF813, ZNF83, ZNF839, ZNF844, ZNF846, ZNF850, ZNF880, ZNG1A, ZNG1C, ZNG1E,
ZNG1F, ZNHIT3, ZNRF2, ZPR1, ZRANB2, ZSCAN12, ZSCAN16, ZSCAN23, ZSCAN25, ZSWIM7, ZUP1, ZYG11B

Experiment (factor, cell type, genome): CTCF SPLEEN HG19
